CUX1 (cut like homeobox 1)
Homo sapiens, DoRothEA

Confidence scale: A (highest, curated) to E (lowest, predicted from motifs or co-expression)

Confidence C, negative mode of regulation (2):
RACGAP1 ECT2

Confidence C, positive mode of regulation (39):
- DEPDC1B (DEP domain containing 1B)
- APOB (apolipoprotein B)
- FTO (FTO alpha-ketoglutarate dependent dioxygenase)
- MYADM (myeloid associated differentiation marker)
- KIAA1217 (KIAA1217)
- PREX1 (phosphatidylinositol-3,4,5-trisphosphate dependent Rac exchange factor 1)
- KIFC3 (kinesin family member C3)
- SLC16A3 (solute carrier family 16 member 3)
- SRCIN1 (SRC kinase signaling inhibitor 1)
- AHI1 (Abelson helper integration site 1)
- PIM1 (Pim-1 proto-oncogene, serine/threonine kinase)
- NFIC (nuclear factor I C)
- GMDS (GDP-mannose 4,6-dehydratase)
- CR2 (complement C3d receptor 2)
- TBC1D1 (TBC1 domain family member 1)
- MACF1 (microtubule actin crosslinking factor 1)
- PUF60 (poly(U) binding splicing factor 60)
- RBCK1 (RANBP2-type and C3HC4-type zinc finger containing 1)
- SLC30A10 (solute carrier family 30 member 10)
- ZFAND3 (zinc finger AN1-type containing 3)
- ARID5B (AT-rich interaction domain 5B)
- TEX2 (testis expressed 2)
- SEPTIN9 (septin 9)
- SPTBN1 (spectrin beta, non-erythrocytic 1)
- MED15 (mediator complex subunit 15)
- TBC1D5 (TBC1 domain family member 5)
- SQSTM1 (sequestosome 1)
- AXIN2 (axin 2)
- EEF2 (eukaryotic translation elongation factor 2)
- ITGB5 (integrin subunit beta 5)
- AHCY (adenosylhomocysteinase)
- ITGB4 (integrin subunit beta 4)
- CLEC16A (C-type lectin domain containing 16A)
- HSPD1 (heat shock protein family D (Hsp60) member 1)
- UBAC1 (UBA domain containing 1)
- JADE1 (jade family PHD finger 1)
- ETV4 (ETS variant transcription factor 4)
- ALOXE3 (arachidonate epidermal lipoxygenase 3)
- DAAM1 (dishevelled associated activator of morphogenesis 1)
